microRNA set: UDP-glucose:hexose-1-phosphate uridylyltransferase activity (GO:0008108)
Species: Homo sapiens
Database: miEAA, GO Annotations indirect mature

microRNAs (3):
hsa-miR-197-3p hsa-miR-26b-5p hsa-miR-346
